Organism: Nakaseomyces glabratus CBS 138
Source: Gene Ontology annotations
Aspect: cellular component
Evidence codes: IEA electronic annotation

Genes annotated directly (2):
- FKS3: part of, IEA
- SKT5 (Skt5p): part of, IEA

GO term: 1,3-beta-D-glucan synthase complex
A protein complex that catalyzes the transfer of a glucose group from UDP-glucose to a (1->3)-beta-D-glucan chain.
Identifier: GO:0000148
Synonyms: (1->3)-beta-glucan synthase complex; 1,3-beta-glucan synthase complex
Parent terms: is a transferase complex
